Organism: Homo sapiens
Source: Harmonizome dataset DISEASES Curated Gene-Disease Association Evidence Scores
Set type: disease
Association: gene-disease associations by integrating evidence from manual literature curation
Measurement: association by literature curation

Genes (7):
- GDF3 (growth differentiation factor 3)
- GDF6 (growth differentiation factor 6)
- MAF (MAF bZIP transcription factor)
- OTX2 (orthodenticle homeobox 2)
- PAX6 (paired box 6)
- SHH (sonic hedgehog signaling molecule)
- VSX2 (visual system homeobox 2)

Gene list: coloboma
An eye disease characterized by missing pieces of tissue in structures that form the eye, such as the iris, retina, choroid or optic disc. (Human Disease Ontology, DOID_12270)
